Organism: Mus musculus
Source: Gene Ontology annotations
Aspect: cellular component
Evidence codes: IDA direct assay; IEA electronic annotation; ISO sequence orthology

Genes annotated directly (8):
- Nlgn2 (neuroligin 2): located in, ISO; IEA
- Atp2a2 (ATPase, Ca++ transporting, cardiac muscle, slow twitch 2): located in, IDA PMID:19932743
- Nphp4 (nephronophthisis 4 (juvenile) homolog (human)): located in, IDA (part of retina) PMID:21078623
- Unc13b (unc-13 homolog B): located in, IDA (part of outer plexiform layer of retina) PMID:22674279
- Snap25 (synaptosomal-associated protein 25): located in, IDA PMID:24680688
- Ctbp2 (C-terminal binding protein 2): located in, IDA PMID:19932743
- Diaph3 (diaphanous related formin 3): is active in, IDA PMID:23441200
- Stx3 (syntaxin 3): located in, IDA (part of retina inner nuclear layer) PMID:18683220; IDA (part of retina outer nuclear layer) PMID:18683220; IDA PMID:24680688; IDA (part of retina inner plexiform layer) PMID:24680688

Genes annotated directly: located in, ISO (4):
- Kif3a (kinesin family member 3A)
- Rapgef3 (Rap guanine nucleotide exchange factor (GEF) 3)
- Pclo (piccolo (presynaptic cytomatrix protein))
- Bsn (bassoon)

Further genes annotated to more specific terms (22):
- Cdh23 (cadherin related 23 (otocadherin))
- Amph (amphiphysin)
- Rims2 (regulating synaptic membrane exocytosis 2)
- Otof (otoferlin)
- Egflam (EGF-like, fibronectin type III and laminin G domains)
- Grik3 (glutamate receptor, ionotropic, kainate 3)
- Sh3gl2 (SH3-domain GRB2-like 2)
- Cplx3 (complexin 3)
- Arfgap3 (ARF GTPase activating protein 3)
- Camk2d (calcium/calmodulin-dependent protein kinase II, delta)
- Atp2b1 (ATPase, Ca++ transporting, plasma membrane 1)
- Hspa8 (heat shock protein family A (Hsp70) member 8)
- Atp2b2 (ATPase, Ca++ transporting, plasma membrane 2)
- Myo6 (myosin VI)
- Dag1 (dystroglycan 1)
- Iqsec2 (IQ motif and Sec7 domain 2)
- Cltc (clathrin heavy chain)
- Cacna1d (calcium channel, voltage-dependent, L type, alpha 1D subunit)
- Lrrtm4 (leucine rich repeat transmembrane neuronal 4)
- Pacsin1 (protein kinase C and casein kinase substrate in neurons 1)
- Dnm1 (dynamin 1)
- Cacnb2 (calcium channel, voltage-dependent, beta 2 subunit)

GO term: ribbon synapse
Type of synapse characterized by an electron-dense ribbon, lamella (bar) or spherical body in the presynaptic process cytoplasm.
Identifier: GO:0097470
Synonyms: synapsis fasciolaris
Parent terms: is a synapse
Child terms with annotated genes: cochlear hair cell ribbon synapse (7); photoreceptor ribbon synapse (18)
